Organism: Homo sapiens
Source: ChEA3 tissue library, muscle
Content: genes co-expressed with the factor in samples of this tissue

Co-expressed genes (300):
JPH1, CLIC5, CIPC, CPEB3, UBE2G1, KBTBD12, LMOD3, PYGM, ASB8, LRRC2, C22orf39, PRKCQ, RPL3L, CAMK2A, FEM1A, EPM2A, ANKRD23, FYCO1, WWP1, PGM1, TAPT1, PRKN, HJV, ALDH5A1, C1orf21,
FBXL17, MYOZ1, COQ8A, UBE2D4, DCAF6, ASB15, TMEM38A, TBC1D4, EIF4E3, BCL2, MYOZ3, OSBPL1A, COQ7, AMPD1, MYBPC1, CASQ1, C10orf71, ANKRD40, TRDN, TXLNB, TMOD4, PKIA, TCEA3, FSD2, GHR,
KCNA7, MYOT, ATP1A2, DUSP26, CEP85, CD38, PRKAR2A, PHKG1, PFKFB1, CACNA1S, EEF1A2, ADSS1, SGCG, NRDC, DTNA, SESN1, ASB4, AKAP1, THRB, TADA2B, PHKB, KAT2B, RPUSD4, CLCN4, NEURL1,
RORC, ANKRD39, PPP3CB, KCNJ11, SETD3, ADHFE1, VAPB, KPNA3, SEMA6C, DUSP3, DYRK1B, CAP2, LRRC20, TRAK1, NMNAT3, HSDL2, ILRUN, MYLK2, RNF157, ALDH1L1, ART1, STAT5B, MTUS1, RRAGD, ACSS2,
CUL4A, FXR1, APOBEC2, DIS3L, GKAP1, KCNS3, BOLL, NIPSNAP2, SRRD, DCAF8, ATP2A1, CMBL, ART3, TRAPPC9, LMOD2, PPP1R1A, LRRC39, CACNA2D3, PARVB, PLPP7, PIP4K2B, CHRNA10, PPM1B, TCAP, RPP14,
DEPTOR, PFKM, ENO3, RCOR3, PEBP4, PHKA1, IDH2, SLC25A12, ANKRD46, MBP, KCNJ12, KLHL33, ALKBH5, MAPT, KANSL3, CAND2, DCUN1D2, SYNPO, LONRF2, SRL, PCBD2, ANK1, PTPN3, RAF1, LSMEM1,
OGDH, CAB39, SMCO1, SMTNL1, DCAF5, AGL, TMLHE, PLCD4, COBL, CAMK2G, ATP2B2, GPD1L, SIRT5, YIPF7, KIF1C, TMCC1, TRIM54, RBFOX1, EEPD1, TSPAN7, TRIM7, CNNM4, UBAC1, MAPK12, CASTOR3P,
NDUFS1, TNNI2, RHOBTB1, ASB2, CBX7, CLCN1, UBE2QL1, FAM220A, IL17D, RXRA, PLCL1, TSPYL1, DGLUCY, DUSP28, GPR157, AGMAT, VSIG10, ACADL, SEMA4D, CRY2, UBE2D1, SYPL2, HADH, CAMK2B, NIPSNAP3B,
CNBP, IPO13, TNNC2, TMEM52, NOS1, TARS3, MYOM2, ACAT1, C2orf68, FBXO40, PPP1R3C, ASB14, STAU2, STIM1, MTMR10, ZBTB18, ZNF41, PPP2R3A, CEP68, MYPN, AKTIP, ASB10, MSS51, CCDC69, RGMA,
SCN4A, ASB16, FOXO4, NDRG2, USP2, TEF, NEU3, MYBPC2, AP3S2, POU6F1, MAOB, P2RY2, TM6SF1, OSBPL11, TOB1, SLN, CACNG6, KLHL38, CLPX, DUSP29, SLC24A3, MYLIP, UCP3, PHTF2, ZNF423,
HIF1AN, ZYG11B, PLA2G4C, USP13, PGPEP1L, SLC25A4, LGALSL, RNF144B, GID4, EZH1, PROB1, NNT, NXPE3, SMTNL2, PAIP2B, FITM1, WI2-1896O14.1, CUTC, LYRM7, HSPA2, PDHX, BTBD1, POPDC3, MYADML2, DOP1B,
ST3GAL3, CNKSR1, FBXO34, CACNB1, GPT2, CPT1B, AQP4, COX10, MYH2, TFEB, MVB12B, IMPA2, SCN1B, LDHD, CDNF, XK, GIMAP6, DAPK2, PLAAT1, FHL3, FAM47E-STBD1, ETFDH, SDHA, NAA30, LBX1

Transcription factor: SATB1 (SATB homeobox 1)
